CAAX-box protein processing
Saccharomyces cerevisiae S288C, Gene Ontology annotations

The second process in a series of specific posttranslational modifications to the CAAX box region of CAAX box proteins, in which the last three amino acids of the protein (AAX) are removed by proteolysis.

Identifier: GO:0071586
Parent terms: is a protein processing; part of CAAX-box protein maturation
Aspect: biological process
Evidence codes: IBA biological aspect of ancestor; IEA electronic annotation; IGI genetic interaction; IMP mutant phenotype

Genes annotated directly (2):
- RCE1 (CAAX prenyl protease): involved in, IMP (has input MFA1) PMID:16361710; IMP (has input MFA2) PMID:16361710; IGI with STE24 (has input MFA1) PMID:9065405; IGI with RAS2 PMID:9065405; 3 more
- STE24 (zinc metalloprotease): involved in, IGI with RCE1 (has input MFA1) PMID:9065405; IMP (has input MFA1) PMID:9065405; IEA; IBA
